Organism: Homo sapiens
Source: Harmonizome dataset COMPARTMENTS Text-mining Protein Localization Evidence Scores
Set type: cellular component
Association: protein-cellular component associations from automated text-mining of biomedical literature
Measurement: association by text-mining

Genes (98):
- AKAP13 (A-kinase anchoring protein 13)
- HAS1 (hyaluronan synthase 1)
- MYO1G (myosin IG)
- KRT38 (keratin 38)
- SNAP91 (synaptosome associated protein 91)
- AP2M1 (adaptor related protein complex 2 subunit mu 1)
- AP1M2 (adaptor related protein complex 1 subunit mu 2)
- HLA-A (major histocompatibility complex, class I, A)
- AP2B1 (adaptor related protein complex 2 subunit beta 1)
- KRT36 (keratin 36)
- DNAJC6 (DnaJ heat shock protein family (Hsp40) member C6)
- UGT2B17 (UDP glucuronosyltransferase family 2 member B17)
- STON2 (stonin 2)
- SUPT20H (SPT20 homolog, SAGA complex component)
- KRT37 (keratin 37)
- ATP6AP1 (ATPase H+ transporting accessory protein 1)
- ARHGAP45 (Rho GTPase activating protein 45)
- A2M (alpha-2-macroglobulin)
- HIP1 (huntingtin interacting protein 1)
- NAV2 (neuron navigator 2)
- GAK (cyclin G associated kinase)
- EPN1 (epsin 1)
- TF (transferrin)
- DHX9 (DExH-box helicase 9)
- AAK1 (AP2 associated kinase 1)
- EPS15 (epidermal growth factor receptor pathway substrate 15)
- AMPH (amphiphysin)
- TFAP2A (transcription factor AP-2 alpha)
- ABCB11 (ATP binding cassette subfamily B member 11)
- HLA-C (major histocompatibility complex, class I, C)
- LDLRAP1 (low density lipoprotein receptor adaptor protein 1)
- DHX36 (DEAH-box helicase 36)
- SLC9B2 (solute carrier family 9 member B2)
- TFRC (transferrin receptor)
- CERS2 (ceramide synthase 2)
- NECAP1 (NECAP endocytosis associated 1)
- SYNJ1 (synaptojanin 1)
- CD4 (CD4 molecule)
- TXNDC17 (thioredoxin domain containing 17)
- LY9 (lymphocyte antigen 9)
- DDX56 (DEAD-box helicase 56)
- ERVW-1 (endogenous retrovirus group W member 1, envelope)
- PDCD6IP (programmed cell death 6 interacting protein)
- TGOLN2 (trans-golgi network protein 2)
- SPAM1 (sperm adhesion molecule 1)
- GLB1 (galactosidase beta 1)
- PRB3 (proline rich protein BstNI subfamily 3)
- TSPAN7 (tetraspanin 7)
- UTY (ubiquitously transcribed tetratricopeptide repeat containing, Y-linked)
- DAB2 (DAB adaptor protein 2)
- RD3 (RD3 regulator of GUCY2D)
- PDGFB (platelet derived growth factor subunit B)
- SLC6A4 (solute carrier family 6 member 4)
- HPCA (hippocalcin)
- ADRB2 (adrenoceptor beta 2)
- HYAL1 (hyaluronidase 1)
- SLC2A8 (solute carrier family 2 member 8)
- SOS1 (SOS Ras/Rac guanine nucleotide exchange factor 1)
- DDX1 (DEAD-box helicase 1)
- PIP5K1C (phosphatidylinositol-4-phosphate 5-kinase type 1 gamma)
- SLC2A12 (solute carrier family 2 member 12)
- NTSR1 (neurotensin receptor 1)
- CDK20 (cyclin dependent kinase 20)
- PIP4K2A (phosphatidylinositol-5-phosphate 4-kinase type 2 alpha)
- DVL2 (dishevelled segment polarity protein 2)
- CD207 (CD207 molecule)
- PCLO (piccolo presynaptic cytomatrix protein)
- NEUROG1 (neurogenin 1)
- RTN1 (reticulon 1)
- ST8SIA2 (ST8 alpha-N-acetyl-neuraminide alpha-2,8-sialyltransferase 2)
- TFIP11 (tuftelin interacting protein 11)
- HSPA8 (heat shock protein family A (Hsp70) member 8)
- FURIN (furin, paired basic amino acid cleaving enzyme)
- C19orf48P (chromosome 19 open reading frame 48, pseudogene)
- ALB (albumin)
- GLA (galactosidase alpha)
- DRD3 (dopamine receptor D3)
- DRD4 (dopamine receptor D4)
- CYP1A2 (cytochrome P450 family 1 subfamily A member 2)
- ARF5 (ARF GTPase 5)
- ARF4 (ARF GTPase 4)
- GP2 (glycoprotein 2)
- NT5C1A (5'-nucleotidase, cytosolic IA)
- KCNJ4 (potassium inwardly rectifying channel subfamily J member 4)
- PICALM (phosphatidylinositol binding clathrin assembly protein)
- NTS (neurotensin)
- IL4R (interleukin 4 receptor)
- CD19 (CD19 molecule)
- CD80 (CD80 molecule)
- ARRB1 (arrestin beta 1)
- HIP1R (huntingtin interacting protein 1 related)
- PER3 (period circadian regulator 3)
- ARF6 (ARF GTPase 6)
- SH2D1A (SH2 domain containing 1A)
- PCSK6 (proprotein convertase subtilisin/kexin type 6)
- MSMB (microseminoprotein beta)
- HCFC1 (host cell factor C1)
- AMPD2 (adenosine monophosphate deaminase 2)

Gene list: clathrin coat of endocytic vesicle
A clathrin coat found on an endocytic vesicle. (Gene Ontology, GO_0030128)
